Organism: Drosophila melanogaster
Source: FlyBase phenotype annotations (phenotypic class, or the anatomical structure affected)

Genes whose perturbation gives this phenotype (24):
- abs (abstrakt): abs<unspecified> PMID:9056770
- alf: alf<VI-G6> PMID:9056770
- anon-II-E9 (anon-II-E9): anon-II-E9<II-E9> PMID:9056770
- anon-VI-C4 (anon-VI-C4): anon-VI-C4<VI-C4> PMID:9056770
- anon-VII-C7 (anon-VII-C7): anon-VII-C7<VII-C7> PMID:9056770
- anon-VII-I8 (anon-VII-I8): anon-VII-I8<III-A2> PMID:9056770; anon-VII-I8<VII-I8> PMID:9056770
- anon-VIII-E7 (anon-VIII-E7): anon-VIII-E7<VIII-E7> PMID:9056770
- anon-XII-F3 (anon-XII-F3): anon-XII-F3<XII-F3> PMID:9056770; anon-XII-F3<I-D8> PMID:9056770
- aos (argos): aos<05845> PMID:9056770
- dock (dreadlocks): dock<3> PMID:10892653; dock<04723> PMID:10892653
- Dscam1 (Down syndrome cell adhesion molecule 1): Dscam1<GMR.PS> PMID:10892653; Dscam1<1> PMID:10892653; Dscam1<05518> PMID:18948420
- exd (extradenticle): exd<1> PMID:11180834
- gl (glass): gl<2> PMID:2770860
- hid (head involution defective): hid<GMR.PG> PMID:11880353
- Hsc70-4 (Heat shock protein 70 cognate 4): Hsc70-4<03550> PMID:9056770
- jok (just odd knobs): jok<1> PMID:9539434
- knax (knobby axons): knax<1> PMID:9539434
- nate (not enough anterior extension): nate<1> PMID:9539434
- oop (out of place): oop<1> PMID:9539434
- pnt (pointed): pnt<Δ88> PMID:9056770
- pum (pumilio): pum<03203> PMID:9056770
- rambl (rambling): rambl<1> PMID:9539434
- roam (roaming): roam<1> PMID:9539434
- sine (sine): sine<1> PMID:9539434

Phenotype: Bolwig nerve
Larval nerve connecting the Bolwig organ to the optic lobe. It consists of the axons of the photoreceptor cells.
Identifier: FBbt:00001967
Synonyms: Bolwig's nerve; larval optic nerve; sensory nerve II; SNII
Parent terms: is a optic nerve; is a supraesophageal nerve; is a embryonic/larval head nerve; part of larval ocular segment
